Gene list: Decreased Miniature Inhibitory Postsynaptic Current Frequency MP:0014383
Species: Mus musculus
Database: Enrichr library MGI Mammalian Phenotype Level 4 2024
Set type: genes associated with a phenotype
Resource: http://www.informatics.jax.org/

Genes (20):
Bckdk, Chd8, Clstn3, DLX6-AS1, Fgf7, Gabrb1, Git1, Glra1, Igsf21, Igsf9, Kctd13, Lhfpl4, Nbea, Nlgn2, Pacsin1, Ptprt, Slc6a5, Slitrk3, Stx1b, Zdhhc7
